Organism: Homo sapiens
Source: miEAA, miRWalk GO mature

microRNAs (39):
- hsa-miR-1-3p
- hsa-miR-100-5p
- hsa-miR-103a-3p
- hsa-miR-124-3p
- hsa-miR-126-3p
- hsa-miR-1303
- hsa-miR-130a-3p
- hsa-miR-132-3p
- hsa-miR-133b
- hsa-miR-148a-3p
- hsa-miR-15b-5p
- hsa-miR-16-5p
- hsa-miR-181a-5p
- hsa-miR-186-5p
- hsa-miR-199a-3p
- hsa-miR-206
- hsa-miR-21-5p
- hsa-miR-216a-5p
- hsa-miR-217-5p
- hsa-miR-23b-3p
- hsa-miR-25-3p
- hsa-miR-26b-5p
- hsa-miR-27a-3p
- hsa-miR-30a-5p
- hsa-miR-31-5p
- hsa-miR-320a-3p
- hsa-miR-335-5p
- hsa-miR-340-5p
- hsa-miR-34a-5p
- hsa-miR-34b-3p
- hsa-miR-34b-5p
- hsa-miR-34c-5p
- hsa-miR-375-3p
- hsa-miR-449a
- hsa-miR-449b-5p
- hsa-miR-562
- hsa-miR-92a-3p
- hsa-miR-93-5p
- hsa-miR-98-5p

microRNA set: GO0010801 negative regulation of peptidyl threonine phosphorylation
